GO term: protein disulfide isomerase activity
Species: Drosophila melanogaster
Database: Gene Ontology annotations
Description: Catalysis of the rearrangement of both intrachain and interchain disulfide bonds in proteins.
Identifier: GO:0003756
Synonyms: disulphide bond formation; protein disulfide-isomerase; protein disulphide isomerase activity; protein thiol-disulfide exchange; protein thiol-disulphide exchange
Parent terms: is a intramolecular oxidoreductase activity, transposing S-S bonds; is a catalytic activity, acting on a protein
Aspect: molecular function
Evidence codes: IBA biological aspect of ancestor; IEA electronic annotation; ISS sequence or structural similarity

Genes annotated directly (10):
- CaBP1 (calcium-binding protein 1): enables, IEA; ISS
- CG10029 (uncharacterized protein): enables, ISS; IBA
- CG18132 (uncharacterized protein): enables, IBA
- CG5554 (uncharacterized protein): enables, IEA
- CG9302 (uncharacterized protein): enables, IEA; ISS; IBA
- ERp44 (Endoplasmic reticulum protein 44): enables, IEA; ISS; IBA
- ERp60 (Endoplasmic reticulum p60): enables, IEA; IBA
- Pdi (Protein disulfide isomerase): enables, IEA; IBA
- prtp (pretaporter): enables, IEA; IBA
- Tmx3 (Thioredoxin-related transmembrane protein 3): enables, IEA

Genes annotated directly: enables, ISS (4):
- Qsox1 (Quiescin sulfhydryl oxidase 1)
- Qsox3 (Quiescin sulfhydryl oxidase 3)
- Qsox2 (Quiescin sulfhydryl oxidase 2)
- Qsox4 (Quiescin sulfhydryl oxidase 4)
